GO term: defense response to virus
Species: Homo sapiens
Database: Gene Ontology annotations
Description: Reactions triggered in response to the presence of a virus that act to protect the cell or organism.
Identifier: GO:0051607
Synonyms: antiviral response; defence response to virus; defense response to viruses
Parent terms: is a defense response; is a response to virus
Child terms with annotated genes: suppression of viral release by host (17); antiviral innate immune response (99)
Aspect: biological process
Evidence codes: IBA biological aspect of ancestor; IDA direct assay; IEA electronic annotation; IEP expression pattern; IMP mutant phenotype; ISS sequence or structural similarity; NAS non-traceable author statement; TAS traceable author statement

Genes annotated directly (126):
- OPRK1 (opioid receptor kappa 1): involved in, IDA PMID:8755601
- IFNL4 (interferon lambda 4 (gene/pseudogene)): involved in, IMP PMID:23291588; IEA; IBA
- AZI2 (5-azacytidine induced 2): involved in, NAS PMID:17142768
- IFITM3 (interferon induced transmembrane protein 3): involved in, IDA in interaction with taxon 10335 PMID:21478870; IDA in interaction with taxon 11089 PMID:21478870; IBA
- STAT2 (signal transducer and activator of transcription 2): involved in, IMP PMID:23391734
- ZCCHC3 (zinc finger CCHC-type containing 3): involved in, IBA; IEA
- IFNLR1 (interferon lambda receptor 1): involved in, ISS; ISS (occurs in intestinal epithelium) in interaction with taxon 70865; IEA
- MIR141 (microRNA 141): involved in, IDA in interaction with taxon 10407 PMID:22479552
- MOV10 (Mov10 RNA helicase): involved in, IMP PMID:27974568
- TRIM52 (tripartite motif containing 52): involved in, IDA PMID:27667714; IEA
- BPIFA1 (BPI fold containing family A member 1): involved in, IEP in interaction with taxon 11250 PMID:21805676
- NDUFAF4 (NADH:ubiquinone oxidoreductase complex assembly factor 4): involved in, IMP PMID:33635491
- MAP3K14 (mitogen-activated protein kinase kinase kinase 14): involved in, IDA in interaction with taxon 11103 PMID:21478870
- APOBEC3B (apolipoprotein B mRNA editing enzyme catalytic subunit 3B): involved in, IDA PMID:22457529; IDA PMID:22915799; IBA; IEA
- RSAD2 (radical S-adenosyl methionine domain containing 2): involved in, IDA PMID:16108059; IDA PMID:16982913; IDA PMID:9391139; IEA; 1 more
- TANK (TRAF family member associated NFKB activator): involved in, NAS PMID:21931631
- APOBEC3F (apolipoprotein B mRNA editing enzyme catalytic subunit 3F): involved in, IBA; IEA
- IFIT5 (interferon induced protein with tetratricopeptide repeats 5): involved in, IMP PMID:23334420; IEA
- RNASEL (ribonuclease L): involved in, IDA in interaction with taxon 11060 PMID:19923450; IDA in interaction with taxon 11113 PMID:23196181; IBA
- CARD8 (caspase recruitment domain family member 8): involved in, IDA PMID:33542150
- PMAIP1 (phorbol-12-myristate-13-acetate-induced protein 1): involved in, IDA PMID:15705586
- IFI16 (interferon gamma inducible protein 16): involved in, IDA in interaction with taxon 11089 PMID:21478870; IMP PMID:21575908
- AIM2 (absent in melanoma 2): involved in, NAS PMID:28314590
- SHFL (shiftless antiviral inhibitor of ribosomal frameshifting): involved in, IDA PMID:26735137; IMP PMID:27974568
- NLRC5 (NLR family CARD domain containing 5): involved in, IEP in interaction with taxon 10360 PMID:20061403
- RIGI (RNA sensor RIG-I): involved in, IDA in interaction with taxon 11103 PMID:21478870
- MICA (MHC class I polypeptide-related sequence A): involved in, IDA PMID:11224526; IDA PMID:16750166
- EIF2AK2 (eukaryotic translation initiation factor 2 alpha kinase 2): involved in, IEP (occurs in monocyte; occurs in macrophage) in interaction with taxon 37124 PMID:32634389
- SLFN11 (schlafen family member 11): involved in, IMP PMID:23000900; IBA
- SAMHD1 (SAM and HD domain containing deoxynucleoside triphosphate triphosphohydrolase 1): involved in, IMP PMID:19525956; IDA PMID:23601106; IDA PMID:26294762; IBA; 1 more
- OASL (2'-5'-oligoadenylate synthetase like): involved in, IDA in interaction with taxon 11103 PMID:21478870
- G3BP1 (G3BP stress granule assembly factor 1): involved in, IMP PMID:30510222
- BCL2 (BCL2 apoptosis regulator): involved in, IDA PMID:10620603
- SETD2 (SET domain containing 2, histone lysine methyltransferase): involved in, IDA PMID:28753426
- TLR9 (toll like receptor 9): involved in, IBA; IEA
- BST2 (bone marrow stromal cell antigen 2): involved in, IDA PMID:20399176; IEA; IBA
- RELA (RELA proto-oncogene, NF-kB subunit): involved in, NAS PMID:8717528
- TLR7 (toll like receptor 7): involved in, IMP PMID:16188996; IEP (occurs in monocyte; occurs in macrophage) in interaction with taxon 37124 PMID:32634389; IBA; IEA
- USP27X (ubiquitin specific peptidase 27 X-linked): involved in, IMP PMID:31534008
- RTP4 (receptor transporter protein 4): involved in, IDA in interaction with taxon 11089 PMID:21478870
- NLRP6 (NLR family pyrin domain containing 6): involved in, IDA PMID:34161762; IEA
- ATG7 (autophagy related 7): involved in, IMP PMID:23290079
- GBP2 (guanylate binding protein 2): involved in, IDA PMID:31091448
- PLSCR1 (phospholipid scramblase 1): involved in, IMP PMID:15308695
- DDIT4 (DNA damage inducible transcript 4): involved in, IDA in interaction with taxon 11103 PMID:21478870
- PDE12 (phosphodiesterase 12): involved in, TAS
- IFNL3 (interferon lambda 3): involved in, IEA; ISS; IBA
- IRF2 (interferon regulatory factor 2): involved in, IDA in interaction with taxon 11103 PMID:21478870; IEA
- SKP2 (S-phase kinase associated protein 2): involved in, IMP PMID:27194766
- PQBP1 (polyglutamine binding protein 1): involved in, IDA PMID:26046437
- TRIM5 (tripartite motif containing 5): involved in, TAS PMID:21512573; TAS PMID:22291694
- ISG20 (interferon stimulated exonuclease gene 20): involved in, IMP PMID:21036379; IBA
- NCBP1 (nuclear cap binding protein subunit 1): involved in, IMP PMID:26382858
- NT5C3A (5'-nucleotidase, cytosolic IIIA): involved in, IDA in interaction with taxon 11103 PMID:21478870
- APOBEC3G (apolipoprotein B mRNA editing enzyme catalytic subunit 3G): involved in, IDA PMID:12808465; IDA PMID:21835787; IDA PMID:22915799; IDA PMID:25542899; 1 more
- RNASE6 (ribonuclease A family member 6): involved in, IDA in interaction with taxon 208895 PMID:9826755
- EXOSC4 (exosome component 4): acts upstream of or within, IMP PMID:21791617
- IFNB1 (interferon beta 1): involved in, TAS PMID:19416887; ISS
- APOBEC3D (apolipoprotein B mRNA editing enzyme catalytic subunit 3D): involved in, IDA PMID:21835787; IBA; IEA
- RNASE2 (ribonuclease A family member 2): involved in, IDA in interaction with taxon 208895 PMID:9826755
- MIR26B (microRNA 26b): acts upstream of negative effect, IDA (occurs in peripheral blood mononuclear cell) in interaction with taxon 12814 PMID:26222045
- NLRP1 (NLR family pyrin domain containing 1): involved in, IDA PMID:33093214; IDA PMID:33243852; IEA
- CD207 (CD207 molecule): involved in, IDA PMID:17334373
- TLR8 (toll like receptor 8): involved in, IMP PMID:16188996; IEP (occurs in monocyte) in interaction with taxon 37124 PMID:32634389; IDA PMID:33718825; IBA
- TLR3 (toll like receptor 3): involved in, TAS PMID:15356140; IEP (occurs in macrophage) in interaction with taxon 37124 PMID:32634389; IEA
- EXOSC5 (exosome component 5): acts upstream of or within, IMP PMID:21791617
- BNIP3 (BCL2 interacting protein 3): involved in, IDA PMID:9973195
- TRIM41 (tripartite motif containing 41): involved in, IDA PMID:29760876; IEA
- CXADR (CXADR cell adhesion molecule): involved in, IDA PMID:14978041
- PYCARD (PYD and CARD domain containing): involved in, IDA PMID:21575908; NAS PMID:28314590; IEA
- APOBEC3H (apolipoprotein B mRNA editing enzyme catalytic subunit 3H): involved in, IDA PMID:21835787; IDA PMID:22457529; IDA PMID:22915799; IDA PMID:29290613; 2 more
- IFI27 (interferon alpha inducible protein 27): involved in, IMP PMID:27194766; IMP PMID:27777077
- MYD88 (MYD88 innate immune signal transduction adaptor): involved in, IDA PMID:33718825
- IFI44L (interferon induced protein 44 like): involved in, IDA in interaction with taxon 11103 PMID:21478870
- OAS3 (2'-5'-oligoadenylate synthetase 3): involved in, IDA in interaction with taxon 11060 PMID:19923450; IDA in interaction with taxon 11113 PMID:23196181; IDA PMID:25275129
- IFNL2 (interferon lambda 2): involved in, IEA; ISS (occurs in intestinal epithelium) in interaction with taxon 70865; IBA
- RNF185 (ring finger protein 185): involved in, IDA PMID:28273161
- FADD (Fas associated via death domain): involved in, IMP PMID:21109225
- MAVS (mitochondrial antiviral signaling protein): involved in, IDA in interaction with taxon 10886 PMID:20451243; IDA in interaction with taxon 183764 PMID:20451243; NAS PMID:25847972
- IFI6 (interferon alpha inducible protein 6): involved in, IMP PMID:25757571
- IL6 (interleukin 6): involved in, IDA PMID:3023045
- OAS1 (2'-5'-oligoadenylate synthetase 1): involved in, IDA in interaction with taxon 11060 PMID:19923450; IDA in interaction with taxon 11113 PMID:23196181; IDA (occurs in monocyte; occurs in macrophage) in interaction with taxon 37124 PMID:23196181; IDA PMID:25275129
- MX2 (MX dynamin like GTPase 2): involved in, IMP PMID:24121441; IBA; IEA
- TLR2 (toll like receptor 2): involved in, IEP (occurs in monocyte) in interaction with taxon 37124 PMID:32634389
- IFIH1 (interferon induced with helicase C domain 1): involved in, IDA in interaction with taxon 11103 PMID:21478870; IDA PMID:33727702
- IRF7 (interferon regulatory factor 7): involved in, IDA in interaction with taxon 11103 PMID:21478870; IEA
- DDX56 (DEAD-box helicase 56): involved in, IDA PMID:33109765; IBA
- PLA2G10 (phospholipase A2 group X): involved in, IDA PMID:16146426
- STAT1 (signal transducer and activator of transcription 1): involved in, IDA PMID:28753426
- MIR130A (microRNA 130a): involved in, IMP in interaction with taxon 11103 PMID:23418453
- STING1 (stimulator of interferon response cGAMP interactor 1): involved in, IDA PMID:21074459; NAS PMID:24622840; IDA PMID:25254379; IDA PMID:41747053; 2 more
- IFNAR2 (interferon alpha and beta receptor subunit 2): involved in, IMP PMID:26424569
- FCN3 (ficolin 3): involved in, IDA (occurs in blood serum) in interaction with taxon 197911 PMID:22851708
- LILRB1 (leukocyte immunoglobulin like receptor B1): involved in, IDA PMID:15585844
- TRAF3 (TNF receptor associated factor 3): involved in, NAS PMID:24622840; NAS PMID:25847972
- BNIP3L (BCL2 interacting protein 3 like): involved in, IDA PMID:9973195
- ISG15 (ISG15 ubiquitin like modifier): involved in, IMP PMID:19357168; IDA PMID:33727702; IBA; IEA
- BCL2L1 (BCL2 like 1): involved in, IDA in interaction with taxon 694009 PMID:17428862
- CASP1 (caspase 1): involved in, NAS PMID:28314590
- TBK1 (TANK binding kinase 1): involved in, NAS PMID:17142768; NAS PMID:21931631; NAS PMID:24622840
- CGAS (cyclic GMP-AMP synthase): involved in, IDA in interaction with taxon 11034 PMID:21478870; IDA PMID:23929945; IDA PMID:24077100; IDA PMID:26046437; 1 more
- MIR30C1 (microRNA 30c-1): involved in, IMP in interaction with taxon 11103 PMID:23418453
- GBP5 (guanylate binding protein 5): involved in, IDA PMID:26996307; IDA PMID:31091448
- TTC4 (tetratricopeptide repeat domain 4): involved in, IMP PMID:29251827
- PPARA (peroxisome proliferator activated receptor alpha): acts upstream of or within, IMP in interaction with taxon 10407 PMID:22479552
- IKBKE (inhibitor of nuclear factor kappa B kinase subunit epsilon): involved in, NAS PMID:17142768; NAS PMID:21931631
- TRIM31 (tripartite motif containing 31): involved in, IDA PMID:27992402
- TRIM56 (tripartite motif containing 56): involved in, IDA PMID:29426904; ISS; IEA
- F2RL1 (F2R like trypsin receptor 1): involved in, IDA PMID:18453611; IDA PMID:19494303; IEA
- IL21 (interleukin 21): acts upstream of or within, TAS PMID:28798470
- IRF1 (interferon regulatory factor 1): involved in, IDA PMID:21389130; IDA in interaction with taxon 11034 PMID:21478870; IDA in interaction with taxon 11103 PMID:21478870; IEA
- ZBP1 (Z-DNA binding protein 1): involved in, IMP PMID:32200799; ISS; IEA
- TBKBP1 (TBK1 binding protein 1): involved in, NAS PMID:21931631
- APOBEC3A (apolipoprotein B mRNA editing enzyme catalytic subunit 3A): involved in, IDA PMID:21123384; IDA PMID:22457529; IBA; IEA
- ABCC9 (ATP binding cassette subfamily C member 9): acts upstream of or within, IMP PMID:18026101
- ZMYND11 (zinc finger MYND-type containing 11): involved in, IDA PMID:26845565
- MX1 (MX dynamin like GTPase 1): involved in, IDA in interaction with taxon 10335 PMID:21478870; IBA; IEA
- CNOT7 (CCR4-NOT transcription complex subunit 7): involved in, IMP PMID:23386060
- AZU1 (azurocidin 1): involved in, IMP in interaction with taxon 45659 PMID:19274533
- PRF1 (perforin 1): involved in, ISS; IBA; IEA
- DHX15 (DEAH-box helicase 15): involved in, IDA PMID:24990078; IEA
- GBP7 (guanylate binding protein 7): involved in, IDA PMID:33408175
- IFNA2 (interferon alpha 2): involved in, IDA PMID:22783022
- ZNFX1 (zinc finger NFX1-type containing 1): involved in, IMP PMID:33872655; IEA
- NCBP3 (nuclear cap binding subunit 3): involved in, IMP PMID:26382858
- IFNL1 (interferon lambda 1): involved in, IDA PMID:12469119; IEA; IBA

Genes annotated directly: involved in, ISS (8):
- ACOD1 (aconitate decarboxylase 1)
- AGBL5 (AGBL carboxypeptidase 5)
- GARIN5A (golgi associated RAB2 interactor 5A)
- LYST (lysosomal trafficking regulator)
- NLRP9 (NLR family pyrin domain containing 9)
- PTPRC (protein tyrosine phosphatase receptor type C)
- SFTPD (surfactant protein D)
- USP29 (ubiquitin specific peptidase 29)

Genes annotated directly: involved in, IBA (8):
- SLFN13 (schlafen family member 13)
- DDX60L (DExD/H-box 60 like)
- AICDA (activation induced cytidine deaminase)
- APOBEC3C (apolipoprotein B mRNA editing enzyme catalytic subunit 3C)
- IFITM2 (interferon induced transmembrane protein 2)
- IFITM1 (interferon induced transmembrane protein 1)
- DDX60 (DExD/H-box helicase 60)
- C9JQL5

Genes annotated directly: involved in, IEA (7):
AIMP1, ATG16L1, HYAL2, IFIT2, IFIT3, IRF5, NFKBIZ

Genes annotated directly: involved in, ISS; IEA (7):
AGBL4, IFNE, IRF3, MLKL, OAS2, RAB2B, RIPK3

Shown not to apply (2):
- RNASE1 (ribonuclease A family member 1, pancreatic): involved in, IDA PMID:9826755
- RNASE6 : involved in, IDA PMID:9826755

Complexes and other annotated entities (9):
- TBK1-IKKepsilon-TANK complex: involved in, NAS PMID:21931631
- hsa-miR-155-5p: involved in, IDA (occurs in microglial cell) PMID:24885259
- MAVS-TRAF3 E3 ubiquitin ligase complex: involved in, NAS PMID:25847972
- TBK1-IKKepsilon-NAP1 complex: involved in, NAS PMID:17142768
- Alternative nuclear cap-binding complex: involved in, IMP PMID:26382858
- STING complex: involved in, IDA PMID:21074459
- AIM2 inflammasome: involved in, NAS PMID:28314590
- TBK1-IKKepsilon-SINTBAD complex: involved in, NAS PMID:21931631
- STING-TRAF3-TBK1 complex: involved in, NAS PMID:24622840

Further genes annotated to more specific terms (71):
- AKAP1 (A-kinase anchoring protein 1)
- ATAD3A (ATPase family AAA domain containing 3A)
- CHMP3 (charged multivesicular body protein 3)
- CLPB (ClpB family mitochondrial disaggregase)
- CXCL10 (C-X-C motif chemokine ligand 10)
- DHX16 (DEAH-box helicase 16)
- DHX35 (DEAH-box helicase 35)
- DHX58 (DExH-box helicase 58)
- DUOX1 (dual oxidase 1)
- DUS2 (dihydrouridine synthase 2)
- HDAC6 (histone deacetylase 6)
- HERC5 (HECT and RLD domain containing E3 ubiquitin protein ligase 5)
- HERC6 (HECT and RLD domain containing E3 ubiquitin protein ligase family member 6)
- IFIT1 (interferon induced protein with tetratricopeptide repeats 1)
- IFIT1B (interferon induced protein with tetratricopeptide repeats 1B)
- KAT2A (lysine acetyltransferase 2A)
- MARCHF2 (membrane associated ring-CH-type finger 2)
- MBL2 (mannose binding lectin 2)
- MID2 (midline 2)
- MORC3 (MORC family CW-type zinc finger 3)
- MYO1F (myosin IF)
- NCK1 (NCK adaptor protein 1)
- NMB (neuromedin B)
- NMBR (neuromedin B receptor)
- OTUD4 (OTU deubiquitinase 4)
- PBLD (phenazine biosynthesis like protein domain containing)
- PHB1 (prohibitin 1)
- PHB2 (prohibitin 2)
- PML (PML nuclear body scaffold)
- PRKRA (protein activator of interferon induced protein kinase EIF2AK2)
- RNF135 (ring finger protein 135)
- RPSA (ribosomal protein SA)
- SENP7 (SUMO specific peptidase 7)
- SERINC3 (serine incorporator 3)
- SERINC5 (serine incorporator 5)
- SMARCA5 (SNF2 related chromatin remodeling ATPase 5)
- SYK (spleen associated tyrosine kinase)
- TMEM120A (transmembrane protein 120A)
- TNF (tumor necrosis factor)
- TRAF3IP3 (TRAF3 interacting protein 3)
- TRAF6 (TNF receptor associated factor 6)
- TRIM10 (tripartite motif containing 10)
- TRIM11 (tripartite motif containing 11)
- TRIM13 (tripartite motif containing 13)
- TRIM14 (tripartite motif containing 14)
- TRIM15 (tripartite motif containing 15)
- TRIM21 (tripartite motif containing 21)
- TRIM25 (tripartite motif containing 25)
- TRIM26 (tripartite motif containing 26)
- TRIM27 (tripartite motif containing 27)
- TRIM28 (tripartite motif containing 28)
- TRIM32 (tripartite motif containing 32)
- TRIM35 (tripartite motif containing 35)
- TRIM59 (tripartite motif containing 59)
- TRIM6 (tripartite motif containing 6)
- TRIM62 (tripartite motif containing 62)
- TRIM65 (tripartite motif containing 65)
- TRIM7 (tripartite motif containing 7)
- TRIM8 (tripartite motif containing 8)
- UAP1 (UDP-N-acetylglucosamine pyrophosphorylase 1)
- UBE2N (ubiquitin conjugating enzyme E2 N)
- UBE2W (ubiquitin conjugating enzyme E2 W)
- UBL7 (ubiquitin like 7)
- USP18 (ubiquitin specific peptidase 18)
- USP20 (ubiquitin specific peptidase 20)
- USP44 (ubiquitin specific peptidase 44)
- USP7 (ubiquitin specific peptidase 7)
- VAPB (VAMP associated protein B and C)
- ZDHHC1 (zDHHC palmitoyltransferase 1)
- ZDHHC11 (zDHHC palmitoyltransferase 11)
- ZDHHC11B (zDHHC palmitoyltransferase 11B (putative))
